Organism: Drosophila melanogaster
Source: Gene Ontology annotations
Aspect: biological process
Evidence codes: IDA direct assay; IEA electronic annotation; IGI genetic interaction; IMP mutant phenotype

Genes annotated directly (15):
- nej (nejire): involved in, IMP PMID:15514061
- klu (klumpfuss): involved in, IDA PMID:29251595
- N (Notch): involved in, IMP PMID:11463374; IMP PMID:19118542
- ss (spineless): involved in, IDA PMID:29251595
- ttk (tramtrack): involved in, IEA
- Delta (delta): involved in, IMP PMID:11463374
- salm (spalt major): involved in, IMP PMID:15302602
- Past1 (Putative Achaete Scute Target 1): involved in, IMP PMID:28060904
- klg (klingon): involved in, IMP PMID:9043060
- E(spl)mdelta-HLH (Enhancer of split mdelta, helix-loop-helix): involved in, IMP PMID:19118542
- CG12605 (uncharacterized protein): involved in, IGI with scrt PMID:39154080
- Nf-YA (Nuclear factor Y-box A): involved in, IMP PMID:23213364
- emc (extra macrochaetae): involved in, IMP PMID:19118542
- scrt (scratch): involved in, IGI with CG12605 PMID:39154080
- gl (glass): involved in, IMP PMID:39154080

Further genes annotated to more specific terms (37):
- drk (downstream of receptor kinase)
- Rich (RIC1 homolog)
- Rap1 (Rap1 GTPase)
- bdl (borderless)
- seq (sequoia)
- Ten-m (Tenascin major)
- pnt (pointed)
- rau (rau)
- Lar (Leukocyte-antigen-related-like)
- PDZ-GEF (PDZ domain-containing guanine nucleotide exchange factor)
- mts (microtubule star)
- rl (rolled)
- Rab6 (Rab6)
- dos (daughter of sevenless)
- boss (bride of sevenless)
- tutl (turtle)
- CadN (Cadherin-N)
- RhoGAP100F (Rho GTPase activating protein at 100F)
- Liprin-alpha (Liprin-alpha)
- Cbl (Cbl proto-oncogene)
- ksr (kinase suppressor of ras)
- spg (sponge)
- CadN2 (Cadherin-N2)
- phyl (phyllopod)
- Dsor1 (Downstream of raf1)
- Raf (Raf oncogene)
- dpn (deadpan)
- lola (longitudinals lacking)
- Sos (Son of sevenless)
- sev (sevenless)
- Ras85D (Ras oncogene at 85D)
- csw (corkscrew)
- pros (prospero)
- sina (seven in absentia)
- cnk (connector enhancer of ksr)
- lz (lozenge)
- aop (anterior open)

GO term: R7 cell differentiation
The process in which a relatively unspecialized cell acquires the specialized features of the R7 photoreceptor.
Identifier: GO:0045466
Parent terms: is a compound eye photoreceptor cell differentiation
Child terms with annotated genes: R7 cell fate commitment (25); R7 cell development (15)
